Organism: Homo sapiens
Source: Harmonizome dataset Pathway Commons Protein-Protein Interactions
Set type: interacting protein
Association: protein-protein associations from low-throughput or high-throughput protein-protein interaction data
Measurement: association by data aggregation

Genes (702):
ABCF1, ABCF3, ACIN1, ACTB, ACTL6A, ACTR1A, ACTR2, ADNP, AFG2A, AFG2B, AHNAK, AKAP8, ANAPC1, ANAPC2, ANAPC7, ANLN, ANXA11, ANXA7, AP1B1, AP3B1, APBB1IP, API5, AQR, ARAP1, ARCN1,
ARF4, ARF5, ARFGEF1, ARFGEF2, ARFIP1, ARGLU1, ARHGEF1, ARHGEF2, ARID1A, ATM, ATR, ATRX, AURKA, AURKB, BABAM1, BAZ1A, BCAS2, BCL7C, BCLAF1, BID, BLM, BRD2, BRD4, BRD7, BRD8,
BRIX1, BTAF1, BUB1, BUB1B, BUB3, BZW1, BZW2, CAND1, CAPG, CAPZA1, CARD10, CCNB1, CCNT1, CCT2, CCT3, CCT4, CCT5, CCT6A, CCT7, CCT8, CDC16, CDC20, CDC23, CDC27, CDC5L,
CDC73, CDK1, CDK12, CDK3, CDK9, CDKN2AIP, CHD1L, CHD3, CHD4, CHD7, CHD8, CHEK1, CHERP, CKAP5, CLASP1, CLINT1, CLP1, CNOT1, CNOT10, CNOT12, CNOT3, COPA, COPB1, COPB2, COPG1,
COPG2, COPS3, COPS5, COPS6, CPNE3, CPSF1, CPSF2, CPSF3, CPSF4, CPSF7, CSE1L, CSK, CSTF3, CTNNA1, CTNND1, CTTN, CUL1, CWC15, DCTN1, DCTN2, DDB1, DDX1, DDX17, DDX19A, DDX19B,
DDX21, DDX23, DDX39A, DDX39B, DDX3X, DDX41, DDX42, DDX46, DDX47, DDX5, DDX6, DEPDC7, DHX15, DHX8, DHX9, DIAPH1, DIAPH3, DIDO1, DMAP1, DNAJA1, DNAJC13, DNM1L, DNM2, DOCK1, DOCK2,
DOCK5, DOCK8, DPF2, DRG1, DSP, DTYMK, DYNC1H1, DYNC1LI1, DYNC1LI2, EBNA1BP2, ECT2, EDC4, EEF1A1, EEFSEC, EFTUD2, EHD1, EHD4, EHMT1, EIF2B4, EIF2D, EIF2S1, EIF2S2, EIF2S3, EIF3B, EIF3E,
EIF3G, EIF3H, EIF3I, EIF3L, EIF4A1, EIF4A2, EIF4A3, EIF4G2, EIF5B, ELAVL1, ELF2, ELP1, ENAH, EPB41L3, EPPK1, EPS8L2, ERAL1, ERCC1, ERCC6L, ETF1, ETV6, EWSR1, EXOC1, EXOC2, EXOC3,
EXOC4, EXOC5, EXOC7, EXOSC10, EXOSC6, FAF1, FANCD2, FANCI, FASN, FEN1, FERMT1, FHOD1, FIP1L1, FUBP1, FUS, FYTTD1, G3BP2, GAPDH, GATAD2A, GATAD2B, GCN1, GEMIN4, GEMIN6, GMPS, GNA14,
GNAS, GNB3, GOLGB1, GPS2, GSDME, GSPT1, GTF2I, GTF3C1, GTF3C2, GTF3C3, GTF3C4, GTF3C5, GTPBP1, GTPBP4, GULP1, HAUS7, HBS1L, HDAC1, HDAC2, HDLBP, HELLS, HIC2, HIP1R, HIRA, HLTF,
HNRNPA0, HNRNPA1, HNRNPA2B1, HNRNPA3, HNRNPAB, HNRNPC, HNRNPD, HNRNPF, HNRNPH1, HNRNPK, HNRNPM, HNRNPR, HNRNPU, HSP90AA1, HSP90AB1, HSP90B1, HSPA12A, HSPA5, HSPA6, HSPA8, HSPB1, HSPD1, HTATSF1, HUWE1, IK,
ILF2, ILF3, ILK, INTS1, INTS12, INTS13, INTS3, INTS6, INTS8, IPO5, IPO7, IPO9, IQGAP1, ITPK1, KANK1, KANSL1, KDM1A, KHDRBS1, KIF11, KIF27, KIF2C, KIF4A, KIFBP, KMT2D, KNL1,
KPNA1, KPNA2, KPNB1, KTI12, LAS1L, LDLRAP1, LENG9, LIMS1, LMNA, LMO7, LRRC1, LRRC40, LRRC47, LRWD1, LUC7L2, MACF1, MAD1L1, MAGED2, MAGEE2, MAP2K2, MAP2K3, MAP2K4, MAP2K7, MAP7, MARK2,
MATR3, MBD3, MDN1, MED12, MED12L, MED16, MED4, MELK, METTL13, MLH1, MLKL, MORF4L1, MORF4L2, MPP2, MRE11, MSH2, MSH6, MTA2, MTA3, MTREX, MVP, MYBBP1A, MYH9, MYO15B, NACC1,
NAT10, NBN, NCAPD2, NCAPG, NCAPH, NCOR1, NCOR2, NCS1, NDC80, NELFB, NELFCD, NF1, NFIC, NFKB2, NIBAN2, NIPBL, NOLC1, NONO, NPM1, NR2C2, NR2F2, NR2F6, NRG1, NSF, NSUN5,
NUCLEOLIN, NUDC, NUDT21, NUF2, NUP107, NUP153, NUP155, NUP37, NUP93, OLA1, ORC2, ORC3, OXSR1, PABPC1, PABPN1, PAK1, PAK4, PARP1, PARP4, PARVA, PARVB, PAXIP1, PBRM1, PCBP1, PCBP2,
PCF11, PCNT, PDCD6IP, PDLIM7, PELO, PELP1, PFKM, PFKP, PHGDH, PICALM, PIK3R4, PKN2, PKP3, PLEC, PLK1, PLRG1, PNN, POGZ, POLD1, POLE, POLR1C, POLR2A, POLR2E, POLR3D, POLR3E,
PPFIA1, PPM1D, PPP1CA, PPP2R1A, PPP2R1B, PRCC, PRKAG1, PRKDC, PRP4K, PRPF19, PRPF3, PRPF40A, PRPF6, PRPF8, PSMC1, PSMC2, PSMC3, PSMC4, PSMC5, PSMC6, PSMD1, PSMD11, PSMD12, PSMD13, PSMD2,
PSMD3, PSTPIP2, PTBP1, PTBP2, PTBP3, PUF60, PUM1, PUM2, PURA, PWP1, RACGAP1, RAD18, RAD21, RAD50, RAE1, RALY, RANBP2, RANGAP1, RAVER1, RBBP4, RBBP5, RBBP7, RBM10, RBM14, RBM15,
RBM17, RBM39, RBM4, RBM45, RBM7, RBMX, RCOR1, RFC2, RFC3, RFC4, RFC5, RFX1, RFX5, RIF1, RING1, RIOK1, RNF130, RNF17, RNF2, RNF32-DT, ROCK2, RPL12, RPL13, RPL19, RPL22,
RPL23A, RPL24, RPL3, RPL31, RPL36, RPL4, RPL7A, RPL8, RPLP0, RPS13, RPS14, RPS18, RPS19, RPS25, RPS3, RPS6KA4, RPS6KB2, RTCB, RUVBL1, RUVBL2, RXRB, SART1, SCAF8, SCRIB, SCYL2,
SEC23A, SEC23B, SEC24C, SEC31B, SEH1L, SENP3, SEPTIN7, SEPTIN9, SETX, SF3A1, SF3A2, SF3A3, SF3B1, SF3B2, SF3B3, SF3B4, SFI1, SFPQ, SHC1, SHOC2, SHROOM3, SIN3A, SMARCA2, SMARCA5, SMARCAD1,
SMARCB1, SMARCC1, SMARCC2, SMARCD1, SMARCE1, SMC1A, SMC2, SMC3, SMC4, SMCHD1, SMN2, SNAPC4, SND1, SNRNP200, SNRNP40, SNRNP70, SNRPA, SNRPA1, SNRPB2, SNRPD1, SNRPD3, SNRPE, SNUPN, SNW1, SNX12,
SNX2, SPEN, SPTAN1, SPTBN1, SQSTM1, SREK1, SRP19, SRP54, SRP68, SRP72, SRRM1, SRRM2, SRSF1, SRSF11, SRSF2, SRSF3, SRSF4, SRSF5, SRSF6, SRSF7, SSUH2, STAB1, STAG1, STAG2, STAT3,
STK24, SUGT1, SUMO1, SUPT16H, SUPV3L1, SYMPK, SYNCRIP, TAF12, TAF15, TAF5L, TAF9, TANC2, TAOK1, TARDBP, TBL1XR1, TCP1, THAP1, THOC1, THOC2, THRAP3, TIAL1, TLN1, TLN2, TMOD3, TMPO,
TNFAIP2, TNPO1, TOX4, TPR, TPX2, TRAP1, TRIM21, TRIM28, TRIP12, TRIP13, TRMT1L, TRRAP, TRUB1, TSG101, TTK, TUBA1C, TUBA3E, TUBA4A, TUBB, TUBB1, TUBB3, TUBB4B, TUBG1, TUBGCP2, TUBGCP3,
TUBGCP4, TUFM, TWF1, U2AF1, U2AF2, U2SURP, UBA5, UBC, UBE2M, UBE2N, UBE2Q1, UBE2S, UBL4A, UBN1, UCHL5, UMPS, UNC45A, UPF1, UPF2, USO1, USP10, USP24, USP39, USP48, VASP,
VIM, VPS33A, VPS33B, VPS36, VPS51, VRK1, WAPL, WDR18, WDR33, WDR5, WIZ, WRNIP1, XPO5, XPO6, XRCC6, XRN2, YBX3, YEATS4, YLPM1, YTHDC2, YWHAE, YY1, ZBTB7C, ZC3HC1, ZNF24,
ZNF326, ZNF638

Set: KIF21A
kinesin family member 21A. This gene encodes a member of the KIF4 subfamily of kinesin-like motor proteins. The encoded protein is characterized by an N-terminal motor domain a coiled-coil stalk domain and a C-terminal WD-40 repeat domain. This protein may be involved in microtubule dependent transport. Mutations in this gene are the cause of congenital fibrosis of extraocular muscles-1. Alternate splicing results in multiple transcript variants.[provided by RefSeq, Mar 2010] (NCBI Entrez Gene Database, 55605)
Link: http://www.ncbi.nlm.nih.gov/gene/55605
